Organism: Mus musculus
Source: miEAA, GO Annotations indirect mature

microRNAs (16):
- mmu-miR-1192
- mmu-miR-124-3p
- mmu-miR-155-5p
- mmu-miR-17-5p
- mmu-miR-210-3p
- mmu-miR-24-3p
- mmu-miR-30e-5p
- mmu-miR-344d-3p
- mmu-miR-344e-3p
- mmu-miR-362-5p
- mmu-miR-410-3p
- mmu-miR-466f-3p
- mmu-miR-491-5p
- mmu-miR-495-3p
- mmu-miR-703
- mmu-miR-758-3p

microRNA set: embryonic hindgut morphogenesis (GO:0048619)
